Organism: Mus musculus
Source: MSigDB 2026.2.Mm, Mammalian Phenotype Ontology

Members (12):
- Aspa (aspartoacylase)
- Atp1a2 (ATPase, Na+/K+ transporting, alpha 2 polypeptide)
- Dao (D-amino acid oxidase)
- Ddc (dopa decarboxylase)
- Erc2 (ELKS/RAB6-interacting/CAST family member 2)
- Grid2 (glutamate receptor, ionotropic, delta 2)
- Kcnj6 (potassium inwardly-rectifying channel, subfamily J, member 6)
- Mecp2 (methyl CpG binding protein 2)
- Pah (phenylalanine hydroxylase)
- Slc18a2 (solute carrier family 18 (vesicular monoamine), member 2)
- Spr (sepiapterin reductase)
- Vps13a (vacuolar protein sorting 13A)

Set: MP_ABNORMAL_SYNAPTIC_NEUROTRANSMITTER_LEVEL
anomaly in the amount of endogenous signaling molecules in a synaptic cleft; neurotransmitters are released on excitation from the axon terminal of a presynaptic neuron of the central or peripheral nervous system and travel across the synaptic cleft to either excite or inhibit the target cell
Exact source: MP:0002204
